# Eosinophilic esophagitis

Organism: Homo sapiens
Source: Enrichr library Rare Diseases AutoRIF Gene Lists
Set type: genes associated with a disease
Resource: https://amp.pharm.mssm.edu/geneshot/

Genes (103):
CASR, EHF, PRG2, IL33R, CCL1, CD44, CD2, RAG2, HP, CD80, IL15, CCL5, CPA3, CXCL16, TNFRSF14, ITCH, TLR2, SMAD3, WDR36, CCL26, BID, GRP, CAPNS1, CD1A, KY,
MKI67, EPX, POR, TLR4, DEXI, IL10, CAD, AGA, AFP, TNF, CD40, PTS, POMC, KIT, CCR3, MBP, IL5, IL18, PFAS, AHR, TNFSF14, FLG, KRT5, JAZF1, APC,
ANKRD27, MAK, RHO, PARP14, SRC, FGF9, MUC5AC, TNFRSF4, IL4, STAT6, MUC4, EPC2, NEB, CAPN14, SPINK7, CCL18, MID1, GAL, ICAM1, TSLP, POLE, RAG1, CD4, TEF, VIP,
TLR3, EPO, ALOX15, APCS, CD1D, EMSY, CAST, TGFB1, CD69, SMAD2, EPCAM, MAPK1, FOXP3, GAST, PTGS2, POSTN, STAT3, IL33, IL13, CSF3R, BCR, EGF, CRLF2, CCL24, CCL11,
LGALS3, DSG1, MYD88
